# type 1 diabetes mellitus 7

Organism: Mus musculus
Source: Alliance of Genome Resources disease annotations
Evidence codes: TAS traceable author statement

A type 1 diabetes mellitus that has material basis in mutation of the locus at chromosome 2q31.

Associated genes (1):
- Neurod1 (neurogenic differentiation 1): implicated, TAS (Neurod1<tm1Mjts>) PMID:9308961

Identifier: DOID:0110746
Synonyms: IDDM7; insulin-dependent diabetes mellitus 7; T1D7
Parent terms: is a type 1 diabetes mellitus
